# normal level of ubiquitinated protein in cell

Organism: Schizosaccharomyces pombe
Source: PomBase single-locus phenotype annotations

A cell phenotype observed in the vegetative growth phase of the life cycle in which the amount of ubiquitinated protein measured in a cell is normal (i.e. indistinguishable from wild type). Total protein or a specific protein may be affected.

Genes whose perturbation gives this phenotype (5):
- ubp2 (ubiquitin hydrolase Ubp2): ubp2+ (wild_type, Overexpression, Western blot assay) PMID:27151298
- pfd3 (prefoldin subunit Pfd3): pfd3delta (deletion, Western blot assay) PMID:33137104
- pfd1 (prefoldin subunit 1): pfd1delta (deletion, Western blot assay) PMID:33137104
- ubp16 (ubiquitin hydrolase Ubp16): ubp16-CS (amino_acid_mutation, Overexpression, Western blot assay) PMID:27151298
- dma1 (mitotic spindle checkpoint ubiquitin ligase Dma1): dma1-6D/E (amino_acid_mutation, Not assayed or wild type, gel electrophoresis) PMID:34674264; dma1-6A (amino_acid_mutation, Not assayed or wild type, gel electrophoresis) PMID:34674264

Identifier: FYPO:0005227
Synonyms: normal level of ubiquitinated protein during vegetative growth; normal ubiquitinated protein level
Parent terms: is a normal protein level during vegetative growth
